Organism: Homo sapiens
Source: CellMarker 2.0
Tissue: Brain
Condition: normal

Marker genes (1):
- FCER1A (Fc epsilon receptor Ia): review (PMID 32832665)

Cell type: Dendritic cell, Brain
Cell Ontology: CL:0000451
Papers: Deep learning-based cell composition analysis from tissue expression profiles. Science advances 2020 (PMID 32832665)
